visual behavior (GO:0007632)
Homo sapiens, miEAA, GO Annotations indirect mature

microRNAs (21):
- hsa-miR-150-5p
- hsa-miR-6790-3p
- hsa-miR-373-5p
- hsa-miR-6131
- hsa-miR-372-5p
- hsa-miR-125a-3p
- hsa-miR-6843-3p
- hsa-miR-3934-5p
- hsa-miR-764
- hsa-miR-6778-3p
- hsa-miR-1224-3p
- hsa-miR-3663-5p
- hsa-miR-640
- hsa-miR-1234-3p
- hsa-miR-371a-5p
- hsa-miR-616-5p
- hsa-miR-6821-3p
- hsa-miR-6848-3p
- hsa-miR-7107-5p
- hsa-miR-371b-5p
- hsa-miR-378a-5p
